Organism: Dictyostelium discoideum
Source: Gene Ontology annotations
Aspect: biological process
Evidence codes: IEA electronic annotation; TAS traceable author statement

Genes annotated directly (7):
- arl8 (ADP-ribosylation factor-like protein): involved in, IEA
- comA (actin binding protein): acts upstream of or within, TAS PMID:14695060
- corA (WD-40 repeat-containing protein): acts upstream of or within, TAS PMID:14695060
- crtA (hypothetical protein): acts upstream of or within, TAS PMID:14695060
- myoA (class I myosin): acts upstream of or within, TAS PMID:14695060
- myoB (class I myosin): acts upstream of or within, TAS PMID:14695060
- vilA (hypothetical protein): acts upstream of or within, TAS PMID:14695060

Further genes annotated to more specific terms (183):
rtnlc, rab14, rac1B, rasY, pikD, DDB_G0279705, alyL, acpA, erkA, vacB, pefA, pip5k3, DDB_G0279713, DDB_G0268890, DDB_G0274967, DDB_G0269630, gaa, efaAI, sapA1, cpiA, atg1, ctxA, racA, rasD, noxA,
V4-7, DDB_G0271242, alyD-1, plbF, atg7, DDB_G0278481, kil1, udpB, atp1, fumH, vacA, grlH, dymA, noxC, pdi2, ctsD, acpB, rac1C, amyA, ndkM, DDB_G0290997, cnrD, gpaE, poxA, ctsZ,
DDB_G0272785, pikH, rpl21, DDB_G0279707, plbA, hspE-2, hspA, DDB_G0293014, atg12, pikG, prsA, rdiA, DDB_G0284409, pldZ, tirA, alrA, gchA, DDB_G0292508, drkD, rpsA, DDB_G0269590, aspS1, sodA, DDB_G0270070, atp7a,
efa1B, rasZ, DDB_G0279649, alyB, nramp1, grlD, plbE, DDB_G0286291, cofB, DDB_G0270098, sapA, nxnA, modA, alyA, sdhA, DDB_G0284339, DDB_G0279791, arpC, coaA, cybA, pikC, cfaD, DDB_G0286041, DDB_G0290491, pikB,
Dd5P4, DDB_G0290333, vatB, dymB, DDB_G0291113, vps13F, DDB_G0278649, alyC, alyD-2, DDB_G0282067, sr, atg5, DDB_G0286307, DDB_G0275107, erkB, mvpA, corB, sac1, nagA, DDB_G0281639, vps4, DDB_G0270248, fttB, glnA3, lmpA,
racH, cofA, grlL, noxB, DDB_G0283629, litaf, DDB_G0282153, DDB_G0270074, gluA, phg1a, abcG10, dscA-2, eif3d, atg6A, DDB_G0292878, DDB_G0275815, rab1C, DDB_G0271068, DDB_G0286651, cxeA, agnB, gpaB, DDB_G0279183, dscA-1, DDB_G0281853,
manA, dscE, DDB_G0291344, rmp, DDB_G0286079, pikA, osbH, smt1, hspE-1, pkiA, tsg101, cprD, atg9, vatA, ptsA, atg8, DDB_G0295789, rab8B, p80, ndkC-1, cadA, pikF, rps12, DDB_G0277537, vacC,
efbA, ctsB, racO, tubB, DDB_G0294629, ndkC-2, omt6, DDB_G0290971

GO term: response to other organism
Any process that results in a change in state or activity of a cell or an organism (in terms of movement, secretion, enzyme production, gene expression, etc.) as a result of a stimulus from another living organism.
Identifier: GO:0051707
Parent terms: is a response to external biotic stimulus; is a biological process involved in interspecies interaction between organisms
Child terms with annotated genes: response to virus (1); response to bacterium (181); response to fungus (4); defense response to other organism (2); detection of other organism (2)
